GO term: TTT Hsp90 cochaperone complex
Species: Homo sapiens
Database: Gene Ontology annotations
Description: A Hsp90 cochaperone complex acting as an adapter between Hps90 and its substrates, members of the PIKK kinase family.
Identifier: GO:0110078
Synonyms: Tel2-Tti1-Tti2; TELO2-TTI1-TTI2; Triple T complex; TTT complex
Parent terms: is a protein-containing complex
Aspect: cellular component
Evidence codes: IBA biological aspect of ancestor; IDA direct assay; IEA electronic annotation; IPI physical interaction

Genes annotated directly (3):
- TELO2 (telomere maintenance 2): part of, IPI PMID:20810650
- TTI1 (TELO2 interacting protein 1): part of, IPI PMID:20810650; IDA PMID:24657168
- TTI2 (TELO2 interacting protein 2): part of, IPI PMID:20810650; IDA PMID:24657168; IEA; IBA
